Organism: Danio rerio
Source: Gene Ontology annotations
Aspect: molecular function
Evidence codes: IEA electronic annotation; ISS sequence or structural similarity

Genes annotated directly (1):
- slc16a10 (solute carrier family 16 member 10): enables, ISS; IEA

GO term: L-tryptophan transmembrane transporter activity
Enables the transfer of L-tryptophan from one side of a membrane to the other. Tryptophan is 2-amino-3-(1H-indol-3-yl)propanoic acid.
Identifier: GO:0015196
Synonyms: L-tryptophan permease activity
Parent terms: is a aromatic amino acid transmembrane transporter activity; is a L-amino acid transmembrane transporter activity
